Organism: Homo sapiens
Source: UniBind robust binding sites (part 6 of 7)
Method: ChIP-seq peaks with a well-placed motif match, within 1000 bases of a transcription start site; from most of the collection's experiments

Genes with a site, most supported first, continued:
EP300-AS1, ENSG00000235513, RANGAP1, ZC3H7B, TEF, PHF5A, CSDC2, LOC105373044, ENSG00000285531, SNU13, C22orf46P, RNU6ATAC22P, SREBF2, ENSG00000184068, TNFRSF13C, CENPM, SMIM45, SLC25A5P1, NAGA, Z99716.2, ENSG00000288719, LINC01315, RRP7A, RN7SKP80, POLDIP3,
Z93241.1, RNU12, ATP5MGL, CYB5R3, BIK, TSPO, TTLL12, PARVB, PARVG, RTL6, PRR5, PRR5-ARHGAP8, ARHGAP8, SIRAL2, LOC124905134, ENSG00000182257, AL121672.3, ENSG00000235159, ENSG00000289044, MIR3619, MIRLET7A3, GTSE1, GTSE1-DT, TRMU, ENSG00000288540,
LOC124905143, Z97192.1, MIR3667HG, Z98885.3, BRD1, LOC105377205, ENSG00000229409, ZBED4, BX539320.1, PIM3, MIR6821, MLC1, MOV10L1, TRABD, ENSG00000273137, PLXNB2, SBF1, ADM2, SCO2, KLHDC7B-DT, CHKB-DT, AC000050.1, ACR, CRB3P1, TRNT1,
LRRN1, ITPR1, ITPR1-DT, LOC124906209, ARL8B, EDEM1, AC026202.3, LMCD1, ENSG00000227110, AC034187.1, OXTR, RAD18, SRGAP3, SRGAP3-AS4, THUMPD3, AC026191.1, SETD5, ENSG00000235338, CPNE9, AC022382.2, BRPF1, OGG1, CAMK1, TADA3, ARPC4,
ARPC4-TTLL3, RPUSD3, IL17RC, ENSG00000288550, CRELD1, PRRT3, AC018809.2, AC022007.1, FANCD2OS, BRK1, VHL, AC034193.1, IRAK2, TATDN2, LINC00852, GHRLOS, ENSG00000276678, SEC13, MIR885, ENSG00000287964, LOC102723663, ATG7, CSTBP1, TAMM41, ENSG00000225275,
SYN2, TIMP4, TSEN2, MKRN2OS, MKRN2, TMEM40, KRT18P17, NUP210, ENSG00000223398, ENSG00000238138, HDAC11, HDAC11-AS1, LINC00620, WNT7A, ENSG00000228242, SLC6A6, GRIP2, FGD5, NR2C2, FGD5-AS1, MRPS25, SH3BP5-AS1, SH3BP5, EAF1, METTL6,
ENSG00000249786, BTD, DPH3, OXNAD1, DAZL, PLCL2, MIR3714, AC090644.1, RNU7-10P, ENSG00000228956, RAD23BP1, KCNH8, EFHB, SAP18P3, ENSG00000236380, ZNF385D-AS1, ENSG00000226183, RPL15, NKIRAS1, NR1D2, NPM1P23, ENSG00000265028, TOP2B, NGLY1, OXSM,
LRRC3B, SLC4A7, KIAA1143P2, GADL1, RNA5SP127, STT3B, ENSG00000288926, ZNF860, CMTM7, POLE4P1, CNOT10, RPL23AP43, TRIM71, CCR4, GLB1, TMPPE, CLASP2, ENSG00000228112, KRT8P18, ENSG00000236165, MLH1, EPM2AIP1, ENSG00000225558, LRRFIP2, ENSG00000290046,
AC097359.3, RNA5SP129, APRG1, ENSG00000236411, ENSG00000288972, CTDSPL, ITGA9-AS1, ENSG00000290076, VILL, PLCD1, DLEC1, MYD88, OXSR1, XYLB, ACVR2B-AS1, RPL18AP7, SCN5A, WDR48, SCN11A, GORASP1, TTC21A, MIR6822, ENSG00000215034, SNORA6, EIF1B,
ENTPD3-AS1, ENTPD3, ZNF620, TRAK1, RPL7AP83, CCK, AC018358.1, VIPR1, ENSG00000232354, NKTR, ZBTB47, ENSG00000230084, CCDC13-AS1, CCDC13, HIGD1A, ENSG00000280571, ACKR2, AC099329.2, ENSG00000290317, POMGNT2, RPL18AP9, ANO10, ABHD5, TCAIM, AC104187.1,
C3orf86P, LINC01988, ENSG00000214825, ZKSCAN7, ENSG00000214820, ENSG00000186448, ENSG00000233509, ZNF35, ZNF502, ZNF501, KIAA1143, KIF15, TMEM42, MIR564, ENSG00000227123, EXOSC7, ZDHHC3, CLEC3B, CDCP1, TMEM158, LOC124906378, LARS2, ENSG00000232455, LIMD1, SACM1L,
ENSG00000230530, SLC6A20, ENSG00000288720, LZTFL1, AC099782.2, FYCO1, ENSG00000288717, ENSG00000226933, ENSG00000288703, FLT1P1, CCR5AS, LTF, LRRC2-AS1, LRRC2, CRIPTO, ALS2CL, TMIE, ENSG00000188086, PRSS43P, PTH1R, MYL3, CCDC12, SETD2, ENSG00000227398, KLHL18,
ELP6, ENSG00000235695, SMARCC1, DHX30, MIR1226, RPS27P30, MAP4, RPL17P16, SNRPFP4, CDC25A, NME6, ENSG00000289043, CCDC51, TMA7, ENSG00000164053, AC134772.1, PFKFB4, ENSG00000228350, NCKIPSD, IP6K2, SLC25A20, WDR6, MIR425, MIR191, IMPDH2,
AC137630.3, QRICH1, MIR6890, USP19, CCDC71, KLHDC8B, IHO1, MIR4271, USP4, GPX1, APEH, GMPPB, IP6K1, INKA1, MIR5193, TRAIP, MST1R, AC105935.1, RBM5, SLC38A3, GNAI2, LINC03143, ENSG00000232352, MIR6872, IFRD2,
HYAL3, NAA80, HYAL1, HYAL2, RASSF1, RASSF1-AS1, ZMYND10, CACNA2D2, C3orf18, HEMK1, AC096920.1, DOCK3, MIR4787, MANF, ENSG00000288988, PCBP4, ABHD14B, ABHD14A-ACY1, ABHD14A, ENSG00000272762, ENSG00000285685, POC1A, TLR9, ENSG00000173366, PPM1M,
WDR82, MIR135A1, PPP2R5CP, PHF7, BAP1, NISCH, NT5DC2, GNL3, PBRM1, GLT8D1, SPCS1, ITIH4-AS1, ITIH4, STIMATE, STIMATE-MUSTN1, RFT1, PRKCD, TKT, DCP1A, CACNA1D, IL17RB, ACTR8, AC115282.2, ERC2, IL17RD,
APPL1, HESX1, DNAH12, ENSG00000174840, AC092418.2, DENND6A, DENND6A-DT, SLMAP, FLNB, ABHD6, PXK, PDHB, CFAP20DC, ENSG00000243295, FHIT, PTPRG, PTPRG-AS1, ATXN7, SCAANT1, ADAMTS9-AS2, ADAMTS9, LRIG1, SUCLG2, SUCLG2-DT, EOGT,
ENSG00000244513, UBA3, ARL6IP5, LMOD3, FRMD4B, SAMMSON, MIR1284, LOC105377155, ENSG00000270562, CCDC137P2, AC105265.4, CCDC137P1, AC112219.2, AC134508.2, LOC124909396, PPP4R2, RNU6-557P, FAM86DP, LINC02018, DUX4L26, RPL23AP49, LINC00960, ROBO2, ENSG00000241095, VGLL3,
PPATP1, CHMP2B, MIR4795, KRT8P25, CGGBP1, ZNF654, LOC128031834, PROS1, ENSG00000239614, NSUN3, DHFR2, ENSG00000234629, LINC00879, MTHFD2P1, ARL6, CRYBG3, ENSG00000282527, RIOX2, CLDND1, CLDND1-AS1, ENSG00000244153, ST3GAL6, ENSG00000239445, DCBLD2, AC091212.1,
COL8A1, ENSG00000243974, TMEM45A, SENP7, PCNP, RPS18P5, RNU6-1256P, RPL24, ENSG00000244119, NFKBIZ, ENSG00000243635, ALCAM, CBLB, ENSG00000288848, DUBR, BBX, CD47, CIP2A, DZIP3, MORC1, DPPA2, ENSG00000289069, PLCXD2, PHLDB2, TAGLN3,
CD200R1P1, RMP64, NEPRO-AS1, LINC02044, ENSG00000241529, USF3, NAA50, TIGIT, ENSG00000288896, IGSF11, UPK1B, B4GALT4, ARHGAP31, ARHGAP31-AS1, TIMMDC1, ENSG00000272662, ADPRH, ENSG00000272967, PARLP1, RFKP3, GSK3B, GSK3B-DT, GPR156, FSTL1, GOLGB1,
ENSG00000288868, FAM162A, KPNA1, LOC107984000, SEMA5B, ADCY5, HACD2, ENSG00000239523, CCDC14, SLC12A8, SNX4, ENSG00000239978, ENSG00000241439, LOC105374088, C3orf22, SF3A2P1, PLXNA1, PRR20G, PODXL2, ENSG00000285600, ABTB1, RNU2-37P, RUVBL1-AS1, LINC01565, RAB7A,
ENSG00000244065, AC112484.1, EFCC1, ISY1, ISY1-RAB43, ENSG00000288996, AC108673.3, CNBP, LOC105374101, ENSG00000289351, HMCES, AC137695.3, ENSG00000206417, MBD4, IFT122, RHO, H1-8, PLXND1, FAM86HP, COL6A5, ASTE1, NEK11, MIR5704, ACP3, UBA5,
ACAD11, NPHP3, NPHP3-AS1, NPHP3-ACAD11, CDV3, SLCO2A1, ANAPC13, CEP63, ENSG00000288700, PPP2R3A, MSL2, PCCB, STAG1-DT, AC096992.3, NCK1, NCK1-DT, LINC01210, MRAS, CEP70, FAIM, PIK3CB, ENSG00000242244, LINC01391, COPB2, COPB2-DT,
RBP1, PXYLP1, RASA2, ENSG00000249986, LOC105374134, ATP1B3, RPL19P6, TFDP2, XRN1, ENSG00000242390, PLS1, TRPC1, AC072028.1, PAQR9, PAQR9-AS1, CHST2, PLOD2, PLSCR4, ENSG00000243620, ZIC4, ZIC1, GYG1, HLTF-AS1, HPS3, WWTR1,
WWTR1-AS1, COMMD2, ENSG00000240477, TSC22D2, SERP1, SELENOT, ENSG00000271711, ERICH6, ERICH6-AS1, MBNL1, MBNL1-AS1, P2RY1, AC117394.2, ENSG00000289885, ARHGEF26, ARHGEF26-AS1, GMPS, SSR3, LINC00886, LEKR1, LINC02029, CCNL1, RNA5SP146, AC092944.1, PTX3,
SHOX2, LXN, MIR3919, IFT80, SMC4, TRIM59, TRIM59-IFT80, PPM1L, B3GALNT1, SPTSSB, LINC01192, ENSG00000231516, ENSG00000239227, HMGN1P8, PDCD10, SERPINI1, TERC, Telomerase-vert, ACTRT3, AC078802.1, MYNN, SEC62, FHL1P1, KMT5AP3, RNU6-315P,
PRKCI, MIR6828, EIF5A2, AC061708.1, FNDC3B, RPS27AP8, ECT2, SPATA16, TBL1XR1, ASS1P7, LOC105374235, LOC124900560, ZNF639, MFN1, ENSG00000289574, H3P13, CCDC39-AS1, ENSG00000145075, LINC03184, DNAJC19, SOX2-OT, SOX2, ENSG00000289435, ENSG00000278026, ENSG00000241098,
RPL7L1P8, PLA2G10P1, ATP11B, ENSG00000240063, DCUN1D1, MCCC1, B3GNT5, MCF2L2, SNORA63E, ENSG00000251730, KLHL6, ENSG00000243584, KLHL24, YEATS2, ABCC5, ABCF3, EIF4G1, SNORD66, FAM131A, POLR2H, THPO, CHRD, LOC107986163, MAP3K13, TMEM41A,
TMEM41A-DT, TRA2B, NMRAL2P, ETV5, ENSG00000283149, RFC4, MCF2L2P1, LINC02043, ENSG00000233565, BCL6-AS1, BCL6, ENSG00000289331, FGF12, MB21D2, AC069421.3, ENSG00000232874, HES1, LINC02048, GP5, ATP13A3, ENSG00000233058, LSG1, XXYLT1-AS1, XXYLT1, LOC107984010,
TFRC, ZDHHC19, PCYT1A, DYNLT2B, TM4SF19-AS1, ENSG00000272741, TM4SF19, ENSG00000273331, UBXN7-AS1, UBXN7, RNF168, FBXO45, WDR53, NRROS, ENSG00000288990, PIGX, CEP19, PAK2, SENP5, ENSG00000289446, PIGZ, MELTF-AS1, MELTF, MIR922, RNU6-858P,
ENSG00000226435, ENSG00000291192, ZNF718, ZNF732, ZNF141, ENSG00000248564, AC079140.6, ABCA11P, ZNF721, NEUID, PDE6B, MYL5, ATP5ME, SLC49A3, AC139887.4, AC139887.1, PCGF3, CPLX1, AC139887.3, AC139887.5, DGKQ, IDUA, SLC26A1, FGFRL1, RNF212-DT,
ENSG00000215367, ENSG00000273179, SPON2, CTBP1-AS, CTBP1, CTBP1-DT, MAEA, UVSSA, AC078852.2, FAM53A, TACC3, TMEM129, FGFR3, LETM1, NELFA, ASPNAT, POLN, HAUS3, ENSG00000290263, MXD4, RNF4, FAM193A, TNIP2, SH3BP2, SLC75A1,
HTT, HTT-AS, MSANTD1, RGS12, ENSG00000248840, ENSG00000270090, ADRA2C, ENSG00000251271, FAM86EP, ENSG00000253917, ENSG00000284727, ENSG00000290888, VPS51P13, LYAR, ZBTB49, AC105415.1, MSX1, STK32B, CRMP1, JAKMIP1, C4orf50, JAKMIP1-DT, WFS1, PPP2R2C, ENSG00000284847,
LINC02481, MRFAP1L1, ENSG00000287331, KIAA0232, TBC1D14, AC097382.3, AC097382.1, RN7SKP292, CFAP184, TADA2B, GRPEL1, ENSG00000200867, SORCS2, MIR4798, SH3TC1, ACOX3, TRMT44, ENSG00000258507, HMX1, FAM86KP, DRD5, WDR1, ENSG00000289865, ENSG00000250613, ZNF518B,
ENSG00000287154, HS3ST1, ENSG00000287778, RAB28, AC006296.2, CPEB2-DT, CPEB2, FBXL5, RPL10AP7, ENSG00000242358, ZEB2P1, LAP3, MED28, MED28-DT, MIR218-1, KCNIP4, ENSG00000250039, LOC105374524, PPARGC1A, ATP5MGP3, LGI2, ZCCHC4, ANAPC4, AC105290.1, ENSG00000228154,
SLC34A2, SEL1L3, STIM2, STIM2-AS1, ENSG00000288940, MTCYBP43, ENSG00000251182, LINC02506, ENSG00000250076, ENSG00000249766, AC016687.2, ARAP2, ARAP2-AS1, PGCKA1, AC027607.1, PGM2, ENSG00000249649, KLF3, ENSG00000231160, MIR5591, ENSG00000224097, UGDH, UGDH-AS1, RNU7-11P, ENSG00000249019,
RN7SL558P, ENSG00000271278, LOC124900183, ENSG00000248977, AC095057.2, RBM47-AS1, NSUN7, UCHL1, UCHL1-DT, PHOX2B-AS1, AC105389.1, SLC30A9, BEND4, ATP8A1, ENSG00000260519, RPS2P21, KCTD8, GUF1, GNPDA2, GABRB1, ENSG00000242262, NFXL1, TEC, SLC10A4, ZAR1,
OCIAD1, OCIAD2, CWH43, SPATA18, USP46, USP46-DT, AC104066.3, SNORA26, DANCR, MIR4449, ENSG00000248375, AC104066.4, ERVMER34-1, RASL11B, PDGFRA, KIT, KDR, SRD5A3, ENSG00000288695, TMEM165, SRD5A3-AS1, CLOCK, EXOC1L, RNU6-652P, RNU6-197P,
ENSG00000290817, PAICS, SRP72, ENSG00000289393, RN7SL357P, SPINK2, AC093725.1, AC108517.2, RPS12P9, ENSG00000248336, LARP1BP1, ENSG00000285711, RPL6P10, RNU6-699P, LOC101927237, ENSG00000250030, CENPC, UBA6, UBA6-DT, ENSG00000270228, TMPRSS11A, ENSG00000227725, YTHDC1, ENSG00000250100, UGT2A1,
JCHAIN, UTP3, GRSF1, MOB1B, MOB1B-AS1, SLC4A4, ENSG00000270098, NPFFR2, RASSF6, PF4V1, PF4, AC093677.3, RCHY1, THAP6, CDKL2, NAAA, SDAD1, CXCL11, RPL36P8, SCARB2, FAM47E, FAM47E-STBD1, AC034139.1, ENSG00000249565, ANXA3,
ENSG00000239793, BMP2K, BMP2K-DT, ANTXR2, PRDM8, PRDM8-AS1, FGF5, BMP3, PRKG2, ENSG00000289480, LOC124900890, ENSG00000250325, ENOPH1, HNRNPDL, RPL7AP26, THAP9, THAP9-AS1, RNU6-615P, LIN54, HPSE, HELQ, MRPS18C, GPAT3, PLAG1P1, ENSG00000250546,
RPL3P13, CDS1, WDFY3-AS1, ENSG00000248725, MAPK10, PTPN13, ENSG00000250202, HSD17B11, ENSG00000249262, DMP1-AS1, ENSG00000249973, SPP1, PKD2, AC131944.1, ENSG00000289034, ABCG2, PPM1K, PPM1K-DT, HERC5, PYURF, PIGY, PIGY-DT, NAP1L5, ENSG00000276003, FAM13A,
TIGD2, GPRIN3, ENSG00000248817, AC097520.2, SMARCAD1, SMARCAD1-DT, BMPR1B, ENSG00000249599, ENSG00000250293, ENSG00000251437, METAP1, ADH5, LOC100507053, TRMT10A, LAMTOR3, DNAJB14, H2AZ1, ENSG00000245322, DDIT4L, DDIT4L-AS1, PPP3CA, PPP3CA-DT, BANK1, SLC39A8, ENSG00000248161,
AF213884.3, RPL21P49, KRT8P46, LRRC37A15P, MANBA, SLC9B1, TACR3, TET2, PPA2, ENSG00000213522, CYP2U1, HADH, ENSG00000278589, OSTC, ETNPPL, MCUB, PLA2G12A, KRT19P3, ENPEP, PITX2, ENSG00000251483, FAM241A, TIFA, NEUROG2-AS1, RPL23AP94,
ENSG00000250966, ANK2, ENSG00000248716, LINC02264, NDST3, SNHG8, SNORA24, PRSS12, METTL14, METTL14-DT, USP53, ENSG00000178636, ENSG00000249244, GTF2IP12, ENSG00000291203, ENSG00000250938, PRDM5, ANXA5, BBS7, BBS7-DT, TRPC3, RN7SL335P, FGF2, AFG2A, NUDT6,
SPRY1, AC093821.1, ENSG00000251526, TECRP2, ANKRD50, ENSG00000248491, PLK4, ENSG00000241651, ENSG00000248394, PGRMC2, AC078850.2, LINC02377, AC093916.1, ENSG00000251291, LOC107986237, ENSG00000241411, ENSG00000251440, ENSG00000248795, ENSG00000250195, NOCT, MGARP, NDUFC1, NAA15, RNU6-1214P, LOC124900188,
RAB33B, RAB33B-AS1, AC112236.2, MAML3, RPL14P3, UCP1, TBC1D9, ENSG00000273472, INPP4B, USP38, USP38-DT, SMARCA5, ENSG00000245112, GUSBP5, FREM3, ENSG00000251452, OTUD4, SMAD1, SLC10A7, ENSG00000288998, ARHGAP10, NR3C2, ENSG00000287292, DCLK2, ENSG00000248521,
LRBA-AS1, ENSG00000251455, AC079340.3, ENSG00000287642, ENSG00000288637, RNU6-1196P, MND1, TLR2, SFRP2, LRAT, MAP9, GUCY1B1, ENSG00000249013, ENSG00000250622, GLRB, GRIA2, GASK1B-AS1, FNIP2, RNU6-128P, PSME2P3, SPMIP2, RAPGEF2, NAF1, RPL35AP12, LOC100288073,
MARCHF1, FAM218A, TRIM61, TRIM75, TMEM192, GK3, MSMO1, TLL1, AC080188.1, CBR4, ENSG00000251445, CLCN3, HPF1, AADAT, LOC124900869, AC074254.1, GALNTL6, AC097534.1, HMGB2, ENSG00000288728, SAP30, SAP30-DT, HAND2, HAND2-AS1, ENSG00000289179,
FBXO8, CEP44, HPGD, ENSG00000251584, GLRA3, GPM6A, AGA-DT, LINC01098, LOC124900186, AC114798.1, DCTD, WWC2-AS2, CDKN2AIP, AC107214.2, TRAPPC11, RNU6-1053P, LOC124900824, STOX2, AC074194.1, AC107222.2, ENSG00000227765, LINC02363, LOC124900589, IRF2, IRF2-DT,
AC099343.4, ENSG00000254233, SLED1, ACSL1, LINC01093, LINC02436, AC093824.2, SNX25, CFAP97, ANKRD37, CCDC110, ENSG00000249679, PDLIM3, SORBS2-AS1, SORBS2, FAM149A, CYP4V2, FLJ38576, F11, ENSG00000213332, FAT1, ENSG00000250620, LINC02434, RNU7-192P, AC122138.1,
FRG1, FRG1-DT, ENSG00000271307, TUBB7P, RNA5SP174, PLEKHG4B, LRRC14B, SDHA, CCDC127, ENSG00000260774, ENSG00000286001, ENSG00000248925, PDCD6, PDCD6-AHRR, AHRR, MIR4456, CEP72, ENSG00000249650, TPPP, ENSG00000289088, ZDHHC11, ENSG00000248949, LOC124900931, AC122719.2, AC116351.2,
NKD2, SLC12A7, TERT, CLPTM1L, ENSG00000279908, SLC6A3, LPCAT1, AC091849.2, SDHAP3, ENSG00000271119, ENSG00000291055, ENSG00000188002, ENSG00000288549, MIR4277, AC112176.1, MRPL36, AC025183.3, ENSG00000250417, ENSG00000279222, LOC124901165, AC126768.3, ENSG00000275733, AC091891.1, ENSG00000289075, ENSG00000249808,
AC025773.1, ENSG00000250921, AC106799.1, ADAMTS16, ADAMTS16-DT, ALG3P1, AC010266.1, MED10, ENSG00000287031, LINC01018, TENT4A, LINC02236, MIR4278, CFAP90, LOC100419318, ENSG00000279075, LOC105374647, LINC02199, LINC02112, ENSG00000279011, ENSG00000279755, AC034229.2, AC034229.3, CCT5, ATPSCKMT,
AC012640.3, ENSG00000280369, ROPN1L, ENSG00000250600, ENSG00000244361, AC092336.1, LINC02212, LINC02213, ENSG00000250106, ENSG00000251196, DAP, DAP-DT, NENFP3, TRIO, OTULINL, ANKH, ENSG00000272057, RNA5SP178, MARCHF11, ZNF622, ENSG00000289112, RETREG1, RETREG1-AS1, AC022113.1, ENSG00000243538,
RNU6-660P, ENSG00000250816, BASP1, BASP1-AS1, LOC646012, AC026785.2, FTH1P10, LINC02111, ENSG00000250715, ENSG00000274832, CDH18, ENSG00000233974, ENSG00000279107, ENSG00000213430, ENSG00000250319, PRDM9, TRPC6P9, LINC02899, CDH10, ENSG00000245662, ENSG00000251273, ENSG00000251593, ENSG00000230571, ENSG00000248426, PURPL,
AC008825.1, ENSG00000259786, ENSG00000270495, ENSG00000162685, ENSG00000226400, ENSG00000277878, ENSG00000250118, C5orf22, DROSHA, PDZD2, ENSG00000248878, AC022447.3, AC022447.6, ZFR, SUB1, NPR3, LOC124900637, TARS1, ENSG00000249572, ENSG00000249360, ADAMTS12, SLC45A2, C1QTNF3, ENSG00000215156, AC025754.1,
TTC23L, TTC23L-AS1, RAD1, BRIX1, DNAJC21, UGT3A1, ENSG00000251591, SKP2, LMBRD2, NADK2, SLC1A3, KRT18P31, CPLANE1, CPLANE1-AS1, RNU6-484P, ENSG00000248587, ENSG00000248461, EGFLAM, EGFLAM-AS5, LIFR, LIFR-AS1, MIR3650, OSMR, ENSG00000249740, RICTOR,
ENSG00000289196, DAB2, ENSG00000289699, TTC33, PRKAA1, ENSG00000288911, RPL37, RNU7-161P, PLCXD3, OXCT1, ENSG00000248668, ENSG00000249266, ENSG00000248873, ENSG00000250860, AC008945.2, PRELID3BP5, AC008875.3, AC008875.1, ENSG00000177738, ENSG00000251131, AC025171.5, ZBTB35, ENSG00000249779, ENSG00000249888, CCL28,
TMEM267, AC114956.3, PAIP1, NNT, ENSG00000248092, AC104119.1, MRPS30, MRPS30-DT, PELO, ITGA1, RPL17P21, ITGA2, ITGA2-AS1, ENSG00000265421, ARL15, ENSG00000288957, ENSG00000249069, HSPB3, SNX18, LOC124900976, MCIDAS, CCNO, DDX4, ANKRD55-AS1, IL6ST,
IL6ST-DT, RNA5SP184, ENSG00000251435, ENSG00000248727, MAP3K1, SETD9, AC008937.1, MIER3, PLK2, LINC02108, RAB3C, PART1, ENSG00000273701, ENSG00000275634, CAB39P1, ENSG00000276945, SMIM15, ENSG00000251279, LINC02057, ENSG00000251682, ENSG00000250461, LINC03122, RNU6-913P, KIF2A, ENSG00000288643,
SREK1IP1, CWC27, ADAMTS6, PPWD1, CENPK, TRIM23, TRAPPC13, SHLD3, NLN, SGTB, ERBIN, ENSG00000269961, SREK1, AC025442.1, ENSG00000248884, AC093523.1, SLC30A5, ENSG00000220986, SNORA50D, KGD4, CCDC125, NDUFB9P1, ENSG00000244717, RN7SL616P, OCLN,
BDP1, MCCC2, CARTPT, MAP1B, ENSG00000285804, ENSG00000251108, AC008972.1, FCHO2, ENSG00000272081, ENSG00000249149, FOXD1, ENSG00000251604, BTF3, ENSG00000272525, ENSG00000255883, ARHGEF28, LINC01331, NSA2, ANKRD31, HMGCR, AC008897.2, ANKDD1B, POC5, SV2C, ENSG00000248127,
IQGAP2, F2RL1, ENSG00000285000, ZBED3, ZBED3-AS1, WDR41, RPS2P24, TBCA, AC108482.2, AP3B1, SCAMP1, SCAMP1-AS1, LHFPL2, ARSB, DMGDH, BHMT2, BHMT, ENSG00000249829, JMY, LOC124901013, TENT2, CMYA5, MTX3, THBS4-AS1, SERINC5,
ENSG00000288741, ENSG00000184188, ENSG00000227087, MSH3, DHFR, CKMT2, ZCCHC9, CKMT2-AS1, SSBP2, AC026726.1, ENSG00000251495, RPS23, ENSG00000243385, VCAN, RPL13AP14, ENSG00000250359, COX7C, RPL10AP9, RASA1, ENSG00000245526, ENSG00000289008, ENSG00000250377, CETN3, CETN3-AS1, AC074132.1,
AC123595.1, AC123595.2, ARRDC3, NR2F1-AS1, ENSG00000289274, POU5F2, AC108102.1, ENSG00000251348, GLRX, GGCTP1, ELL2, AC104123.1, MIR583HG, PCSK1, AC008906.1, LNPEP, AC008883.3, ENSG00000249761, ENSG00000250391, FAM174A, FAM174A-DT, MIR548P, ST8SIA4, ENSG00000289912, SLCO4C1,
AC099487.1, LINC00491, LOC101930276, ENSG00000251026, LOC105379109, AC099520.2, ENSG00000251204, EFNA5, USP7P1, FER, PJA2, ENSG00000253224, SLC25A46, TSLP, WDR36, AC008572.1, CAMK4, NREP, ENSG00000224032, EPB41L4A, EPB41L4A-DT, ENSG00000249947, REEP5, MCC, TRIM36,
ENSG00000243304, HMGN1P15, FEM1C, TMED7, TMED7-TICAM2, AC008549.2, ATG12, AP3S1, ENSG00000185641, ENSG00000250678, TNFAIP8, RNA5SP190, HSD17B4, AC114284.1, FTMT, SRFBP1, SNCAIP, ENSG00000272139, SNX2, SNX24, PPIC, ENSG00000249996, PRDM6-AS1, KRT8P33, CEP120,
CSNK1G3, ENSG00000288766, KRT18P16, ENSG00000249112, ZNF608, LINC02240, MARCHF3, ENSG00000214743, AC011416.3, ENSG00000250329, SLC27A6, ISOC1, CHSY3, ENSG00000249312, ENSG00000248955, ENSG00000286676, ACSL6, ACSL6-AS1, ENSG00000231585, ENSG00000281938, IL3, P4HA2, PDLIM4, ENSG00000197536, ENSG00000283782,
IRF1, RAD50, TH2LCRR, ENSG00000230612, KIF3A, SEPTIN8, SOWAHA, SHROOM1, GDF9, UQCRQ, ENSG00000229738, ZCCHC10, HSPA4, ENSG00000279691, AC113410.4, ENSG00000250244, VDAC1, AC008608.2, TCF7, SKP1, SEC24A, SAR1B, RNU6-1164P, CAMLG, DDX46,
C5orf24, PCBD2, ENSG00000279799, CATSPER3, PITX1-AS1, MACROH2A1, AC026691.1, NEUROG1, CXCL14, SLC25A48, AC034206.1, ENSG00000223539, IL9, VTRNA2-1, Vault-3, KLHL3, PKD2L2, ENSG00000250159, RNU6-1148P, BRD8, KIF20A, RPS27AP18, GFRA3, REEP2, ENSG00000271196,
CTNNA1, CTNNA1-AS1, ENSG00000242683, SIL1, ENSG00000280987, SNHG4, MATR3, PAIP2, SPATA24, DNAJC18, RNU5B-4P, STING1, ENSG00000249215, CXXC5, CXXC5-AS1, NRG2, ENSG00000254363, HBEGF, SLC4A9, ANKHD1-DT, EIF4EBP3, APBB3, SLC35A4, MIR6831, ENSG00000283155,
ENSG00000283602, CD14, TMCO6, WDR55, HARS2, HARS1, PCDHA3, AC005609.5, PCDHA4, PCDHA9, PCDHA13, ENSG00000278901, PCDHAC2, AC010223.1, PCDHB1, PCDHB1-AS1, AC244517.9, PCDHB2, AC005618.1, PCDHGA1, PCDHGA3, PCDHGA4, PCDHGB2, PCDHGA5, PCDHGA6,
PCDHGA8, PCDHGB5, PCDHGA9, PCDHGB6, PCDHGA10, PCDHGA11, PCDHGA12, PCDHGB9P, PCDHGC3, RN7SL68P, RELL2, ARAP3, ENSG00000289478, ENSG00000287726, ENSG00000274721, ENSG00000277968, LINC01844, FGF1, ARHGAP26, NR3C1, AC016598.1, LOC105378209, AC008700.1, PRELID2, ENSG00000239602,
LARS1, RBM27, RBM27-POU4F3, TCERG1, DPYSL3, AC114939.1, GRPEL2, ENSG00000285736, ENSG00000253618, ENSG00000249669, MIR145, RNU6-588P, SLC26A2, CSF1R, SLC6A7, TCOF1, ENSG00000286331, RPS14, NDST1, SYNPO, ENSG00000253852, MYOZ3, SMIM3, TNIP1, CCDC69,
SLC36A1, MIR6499, ATOX1, LOC100652758, NMUR2, SAP30L, SAP30L-AS1, AC026688.2, LOC100128833, CNOT8, FAXDC2, GEMIN5, MRPL22, KIF4B, AC008676.1, SOX30, C5orf52, ENSG00000290601, THG1L, CLINT1, LOC345471, EBF1, LINC02202, ENSG00000279204, RNF145,
AC134043.2, LOC124900203, UBLCP1, ENSG00000288764, IL12B, ENSG00000249738, ADRA1B, ENSG00000254373, CCNJL, C1QTNF2, SLU7, MIR3142HG, CCNG1, ENSG00000254186, NUDCD2, MAT2B, RARS1, FBLL1, ENSG00000254192, ENSG00000254042, DOCK2, C5orf58, KCNIP1, RN7SL623P, ENSG00000253966,
ENSG00000213393, FGF18, FBXW11, ENSG00000288799, SH3PXD2B, NEURL1B, ENSG00000213386, DUSP1, ENSG00000288737, RPL26L1, RPL26L1-AS1, ENSG00000253172, ENSG00000289493, LINC01485, LINC01411, MSX2, DRD1, HRH2, THOC3, ENSG00000250801, ENSG00000251623, ENSG00000289731, AC139493.2, SIMC1, KIAA1191,
ARL10, CLTB, ENSG00000280139, FAF2, GPRIN1, SNCB, AC113391.1, AC113391.2, UNC5A, HK3, RPL21P60, RAB24, PRELID1, MXD3, LMAN2, ENSG00000246334, DOK3, DDX41, TMED9, B4GALT7, AC139795.2, FAM153CP, N4BP3, NHP2, NAXEP1,
GMCL2, HNRNPAB, PHYKPL, AC008659.1, COL23A1, ZNF354A, ENSG00000285978, ENSG00000278441, ZNF354C, ADAMTS2, AC136628.1, ENSG00000253520, ENSG00000290043, ENSG00000249140, ENSG00000228259, MAML1, MIR1229, MGAT4B, ENSG00000222448, MRNIP, MRNIP-DT, TBC1D9B, ENSG00000249412, MIR340, RPS8P7,
MAPK9-DT, GFPT2, LOC102725231, LINC00847, HEIH, MIR8089, RPL13P10, LINC01962, ENSG00000250900, TRIM7, AC008443.4, AC008443.9, TRIM41, MIR4638, RACK1, ENSG00000233937, LINC03066, IRF4, AL512308.1, MARK2P18, EXOC2, ENSG00000271727, AL357054.3, ENSG00000287293, AL033381.2,
FOXQ1, FOXF2-DT, RN7SL352P, AL031768.1, WRNIP1, ENSG00000230438, SERPINB9, NQO2, NQO2-AS1, ENSG00000271361, ENSG00000288612, ENSG00000232654, SERPINB8P1, ENSG00000272277, BPHL, TUBB2A, LINC02525, PSMG4, SLC22A23, LOC100507336, PXDC1, FAM50B, TGILR, ENSG00000217135, ENSG00000216657,
PRP4K, AL138831.1, FAM217A, TEX56P, ENSG00000216307, ENSG00000237716, DDERMMAL, AL034376.2, CDYL, CDYL-AS1, RPP40, ENSG00000288548, PPP1R3G, FARS2, LYRM4, FARS2-AS2, NRN1, AL031123.5, AL136361.1, LOC105374901, ENSG00000288860, RN7SL554P, ENSG00000203498, ENSG00000287002, ENSG00000238221,
SSR1, ENSG00000219375, RPS3P4, RIOK1, CAGE1, HNRNPLP1, ENSG00000219993, ENSG00000234115, SNRNP48, ENSG00000219294, EEF1E1, LOC105374910, ENSG00000265818, SLC35B3, TFAP2A, LINC02522, GCNT2, AL358777.1, TMEM14B, TMEM14B-DT, ENSG00000272162, RNA5SP203, GCM2, ENSG00000235051, SYCP2L,
ELOVL2, ELOVL2-AS1, PAGE4P1, NEDD9, AL157373.2, LOC100130357, AL008729.2, ENSG00000145979, ENSG00000289257, ENSG00000237786, RN7SKP204, RANBP9, MCUR1, RNF182, CD83, ENSG00000285639, AL353152.2, AL353152.1, RNU6-793P, RPL6P17, RN7SL332P, ENSG00000271888, RNU6-645P, 5S_rRNA, ENSG00000274212,
MIR4639, ENSG00000282024, ENSG00000286631, STMND1, RBM24, ENSG00000287559, ENSG00000288812, CAP2, NHLRC1, DEK, ENSG00000218976, KRT18P38, AL022726.1, ENSG00000225832, BOLA2P3, ENSG00000280443, NGRNP4, DCDC2, MRS2, KRT8P43, RIPOR2, ASS1P1, AL133268.3, ENSG00000219682, ENSG00000262400,
ENSG00000217805, ENSG00000219681, ENSG00000217408, TRIM38, LINC02980, ENSG00000224447, H3C1, H3C2, ENSG00000234816, H2BC3, H3C3, HFE, H2BC4, ENSG00000291336, H1-4, ENSG00000291338, ENSG00000216331, H2AC7, ENSG00000282988, H4C5, H2BC8, H2AC8, H3C6, H1-3, H4C6,
H4C7, H3C7, H2BC9, H3C8, H2AC10P, H2BC10, ENSG00000290789, BTN2A2, BTN3A1, BTN2A3P, ENSG00000290055, BTN1A1, HCG11, HMGN4, LOC105374988, ABT1, LOC105374989, ENSG00000271071, ZNF322, GUSBP2, ENSG00000287966, AL021807.1, H2BC11, H2AC11, RPL10P2,
CDCA7P1, POM121L2, ENSG00000237154, AL031118.1, ZNF184, AL021918.5, CD83P1, RNU6-471P, LINC01012, GPR89P, LOC100131289, H2BC13, H2AC13, ENSG00000217862, H3C10, H2BC14, H2AC14, H4C11, H4C12, H2BC15, H2AC15, H2BC16P, H2AC16, H1-5, H3C11,
H4C13, H2BC17, H2AC17, OR2B2, ZNF165, AL121944.1, ENSG00000291008, ENSG00000219392, ZKSCAN8, ENSG00000226314, ZNF603P, ENSG00000176933, ZSCAN9, ZKSCAN4, PGBD1, ZSCAN31, ENSG00000289467, ENSG00000290051, ZKSCAN3, ZSCAN12, SCAND3, SCAND3-AS1, COX8CP1, LINC00533, ENSG00000235559,
ENSG00000225173, RPL13P, ENSG00000224157, ENSG00000204709, RN7SL471P, OR2W1-AS1, MOG, ZFP57, ENSG00000225864, ENSG00000176998, HLA-V, HLA-H, ENSG00000230521, ENSG00000227262, HLA-K, ENSG00000228078, HLA-A, ENSG00000227766, ENSG00000235290, HCG9, PPP1R11, RNF39, LOC124900227, TRIM10, PAIP1P1,
TRIM26, TRIM39-RPP21, ENSG00000224486, ENSG00000229068, LINC02569, ABCF1, ENSG00000290047, MRPS18B, PPP1R10, ATAT1, DHX16, NRM, TUBB, AL662797.1, FLOT1, ENSG00000272273, IER3, RN7SL353P, ENSG00000237923, MUCL3, SFTA2, ENSG00000233529, HCG22, TCF19, CCHCR1,
POU5F1, AL662844.3, HLA-C, ENSG00000288813, RPL3P2, ENSG00000229836, HLA-B, ENSG00000271581, ENSG00000228432, AL671883.3, ZDHHC20P2, MICA, HCP5, ENSG00000233902, ENSG00000256851, MCCD1, SNORD117, DDX39B, DDX39B-AS1, ATP6V1G2-DDX39B, TNF, NCR3, AIF1, PRRC2A, ENSG00000289375,
SNORA38, ENSG00000289282, ENSG00000291302, MIR6832, LY6G5C, ABHD16A, LY6G6D, MPIG6B, DDAH2, RNU6-850P, SAPCD1, HSPA1A, HSPA1L, ENSG00000285565, SNORD52, SNHG32, NEU1, C2, EHMT2, C2-AS1, CFB, RNA5SP206, ATF6B, AGPAT1, GPSM3,
NOTCH4, ENSG00000225914, BTNL2, HLA-DQA1, MIR3135B, TAP2, ENSG00000250264, PSMB8-AS1, PSMB8, PSMB9, TAP1, ENSG00000234515, LINC03219, ENSG00000289559, AL645941.1, RPL32P1, ENSG00000237398, COL11A2, HSD17B8, HCG25, ENSG00000289975, MIR6834, ZBTB22, ENSG00000285064, SMIM40,
ENSG00000228285, RPL35AP4, KIFC1, ENSG00000204194, CUTA, SYNGAP1, ZBTB9, ENSG00000274259, ENSG00000204188, BAK1, LINC00336, UQCC2, MLN, ENSG00000271362, ENSG00000233183, GRM4, KRT18P9, ENSG00000288879, MIR6835, SMIM29, SMIM29-AS1, ENSG00000220583, NUDT3, SPDEF, ENSG00000196114,
ENSG00000220643, ATP6V1FP1, RNY3P15, TAF11, ANKS1A, ENSG00000286550, TCP11, DEF6, FANCE, TULP1, LOC124901310, ENSG00000218749, AL033519.5, FKBP5, CLPSL1, CLPS, LHFPL5, SRPK1, PNPLA1, ETV7, ENSG00000224666, STK38, SRSF3, CDKN1A, PANDAR,
GPR166P, CPNE5, ENSG00000287891, C6orf89, AL122034.1, PI16, MTCH1, FGD2, ENSG00000216412, TBC1D22B, TMEM217, TMEM217B, RNF8, ENSG00000204110, ENSG00000229559, MIR4462, RN7SL285P, BTBD9, KCNK5, KIF6, LRFN2, TREML2, AL365205.4, TOMM6, LOC124900222,
USP49, C6orf132, CIMIP3, GUCA1ANB-GUCA1A, GUCA1A, PRPH2, RPL7L1, CNPY3, ENSG00000287825, RPL24P4, PEX6, PPP2R5D, PPP2R5D-DT, KLHDC3, MEA1, ENSG00000272170, SRF, CUL9, CRIP3, ENSG00000219222, ABCC10, XPO5, POLH, GTPBP2, AL136131.2,
VEGFA, AL136131.3, AL157371.1, LINC02537, LINC01512, LOC124901321, LINC03040, SCIRT, ENSG00000231881, AL109615.4, RN7SL811P, SLC29A1, HSP90AB1, DRC5, CDC5L, MIR4642, CLIC5, ENSG00000229349, RCAN2, TNFRSF21, CENPQ, MMUT, C6orf141, CRISP2, TFAP2B,
ENSG00000232702, IL17F, ENSG00000218363, MCM3, TMEM14A, ENSG00000230375, ENSG00000288014, FBXO9, GCM1, RNU6-464P, MIR5685, ELOVL5, ENSG00000271338, GCLC, KILH, LRRC1, LRRC1-DT, HMGCLL1, COL21A1, ENSG00000220666, ENSG00000231441, KIAA1586, ZNF451, BAG2, ENSG00000226803

Transcription factor: WT1 (WT1 transcription factor)
